PD178033
Homo sapiens, Probes & Drugs

Targets (10):
- ACHE (acetylcholinesterase (Yt blood group)): biochemical pActivity 4.7
- ADRA2A (adrenoceptor alpha 2A): biochemical pActivity 5.44
- ADRA2B (adrenoceptor alpha 2B): biochemical pActivity 5.44
- ADRA2C (adrenoceptor alpha 2C): biochemical pActivity 5.44
- CHRM1 (cholinergic receptor muscarinic 1): biochemical pActivity 5.86
- CHRM2 (cholinergic receptor muscarinic 2): biochemical pActivity 5.86
- CHRM3 (cholinergic receptor muscarinic 3): biochemical pActivity 5.86
- CHRM4 (cholinergic receptor muscarinic 4): biochemical pActivity 5.86
- CHRM5 (cholinergic receptor muscarinic 5): biochemical pActivity 5.86
- SLC6A2 (solute carrier family 6 member 2): biochemical pActivity 5.68
